Gene list: Carcinomatosis
Species: Homo sapiens
Database: Harmonizome dataset DisGeNET Gene-Disease Associations
Link: https://www.disgenet.org/browser/0/1/0/C0205699
Set type: disease
Association: gene-disease associations curated from genetic association studies
Measurement: genetic association by data aggregation from genome-wide association and other genetic association studies

Genes (105):
AGTR1, AMBP, AREG, ARR3, ATF3, ATN1, B3GAT1, BAP1, BDNF, BNIP3, BNIP3L, BRAF, BRCA1, BRCA2, C1QBP, CALB2, CASR, CD80, CD86, CD8A, CDKN2A, CDKN3, CEACAM3, CEACAM5, CEACAM7,
CFLAR, CLEC4D, COL18A1, CTLA4, CTNNB1, CXADR, CXCL12, CXCR4, DCDC2, DCLK3, EGFR, EPCAM, ESR2, FGFR2, FSHR, GEMIN2, GPKOW, HBEGF, HGF, HPS5, IFNG, IGF2BP3, IL2RG, IL33, ING2,
KDR, KLK3, KLRC1, KRAS, MCAM, MET, MLANA, MLH1, MMP2, MTOR, MUC1, MUC16, NHERF2, NPEPPS, NR1I3, NTRK2, OPRM1, PDPN, PF4, PGK1, PIK3CA, PLAG1, PRKAR1A, PROK1, PROKR2,
PROS1, PSAT1, PSG2, REV3L, RPS6KB1, SCAF11, SERPINA5, SLC16A3, SLC16A4, SLC2A1, SMAD2, SMUG1, SOCS1, SPG7, SST, TAC1, TFAP2A, TGFB1, TGFBI, TP53, TRIM13, TRIM28, TSPY1, TSPY10, TSPY3,
TWIST1, VEGFA, VIM, WT1, ZEB2
